Organism: Xenopus tropicalis
Source: Alliance of Genome Resources disease annotations
Evidence codes: IEA electronic annotation

Associated genes (2):
- ddr2 (discoidin domain receptor tyrosine kinase 2): implicated via orthology, IEA based on DDR2 (Hsa)
- ifitm1 (interferon induced transmembrane protein 1): implicated via orthology, IEA based on IFITM1 (Hsa)

Disease: adenosquamous gallbladder carcinoma
A gallbladder carcinoma that derives from squamous cells and gland-like cells.
Identifier: DOID:5627
Synonyms: adenosquamous carcinoma of gallbladder; adenosquamous carcinoma of the gallbladder
Parent terms: is a adenosquamous carcinoma; is a gallbladder carcinoma
